Organism: Homo sapiens
Source: Gene Ontology annotations
Aspect: biological process
Evidence codes: IBA biological aspect of ancestor; IEA electronic annotation; ISS sequence or structural similarity; NAS non-traceable author statement; TAS traceable author statement

Genes annotated directly (17):
- AP2B1 (adaptor related protein complex 2 subunit beta 1): involved in, IEA
- BRSK1 (BR serine/threonine kinase 1): involved in, ISS; IEA
- GRM4 (glutamate metabotropic receptor 4): involved in, TAS PMID:15102938
- HRH3 (histamine receptor H3): involved in, TAS PMID:10347254
- PTPRN2 (protein tyrosine phosphatase receptor type N2): involved in, ISS; IEA
- SLC32A1 (solute carrier family 32 member 1): involved in, TAS
- SNAP25 (synaptosome associated protein 25): involved in, NAS PMID:26635000
- SNAPIN (SNAP associated protein): involved in, TAS PMID:10195194
- SNPH (syntaphilin): involved in, NAS PMID:10707983
- STX1A (syntaxin 1A): involved in, NAS PMID:26635000
- STX1B (syntaxin 1B): involved in, NAS PMID:26635000
- SYN1 (synapsin I): involved in, IEA
- SYN2 (synapsin II): involved in, IEA; ISS
- SYN3 (synapsin III): involved in, TAS PMID:9539796; IEA
- SYT1 (synaptotagmin 1): involved in, TAS PMID:11438518
- VAMP1 (vesicle associated membrane protein 1): involved in, NAS PMID:26635000
- VAMP2 (vesicle associated membrane protein 2): involved in, NAS PMID:26635000

Genes annotated directly: involved in, ISS (5):
DVL1 NRXN1 NRXN2 PPFIA3 UNC13A

Genes annotated directly: involved in, IBA (4):
- LIN7A (lin-7 cell polarity scaffold A)
- LIN7B (lin-7 cell polarity scaffold B)
- LIN7C (lin-7 cell polarity scaffold C)
- PDZD11 (PDZ domain containing 11)

Complexes and other annotated entities (4):
- SNARE complex STX1A-SNAP25-VAMP1: involved in, NAS PMID:26635000
- SNARE complex STX1A-SNAP25-VAMP2: involved in, NAS PMID:26635000
- SNARE complex STX1B-SNAP25-VAMP1: involved in, NAS PMID:26635000
- SNARE complex STX1B-SNAP25-VAMP2: involved in, NAS PMID:26635000

Further genes annotated to more specific terms (47):
NAPA, CPLX3, CDK5, UNC13B, DOC2B, BEST1, CPLX1, SYT13, PIP5K1C, SNAP23, SYT2, CPLX2, SV2A, SYT5, EFR3A, PRRT2, SNAP29, RIMS3, DOC2A, STXBP2, STX2, SYT9, SYT8, SYT12, SYNJ1,
DNAJC5, PCLO, STXBP1, SYT4, STX11, SNCA, PNOC, CADPS2, STX19, RIMS2, CPLX4, UNC13C, SYT11, RAB3A, CADPS, SYT7, SNAP47, RPH3AL, OTOF, RPH3A, RIMS1, STXBP3

GO term: neurotransmitter secretion
The regulated release of neurotransmitter from the presynapse into the synaptic cleft via calcium-regulated exocytosis during synaptic transmission.
Identifier: GO:0007269
Synonyms: neurotransmitter release; neurotransmitter secretory pathway
Parent terms: is a neurotransmitter transport; is a establishment of localization in cell; is a signal release from synapse; part of chemical synaptic transmission
Child terms with annotated genes: synaptic vesicle exocytosis (53); spontaneous exocytosis of neurotransmitter (1); gamma-aminobutyric acid secretion, neurotransmission (2); spontaneous neurotransmitter secretion (2); evoked neurotransmitter secretion (2)
